Gene set: Abnormal Mammary Gland Duct Morphology MP:0009503
Species: Mus musculus
Database: Enrichr library MGI Mammalian Phenotype Level 4 2024
Set type: genes associated with a phenotype
Resource: http://www.informatics.jax.org/

Genes (18):
- Adam17 (a disintegrin and metallopeptidase domain 17)
- Akt1 (Akt serine/threonine kinase 1)
- Bcl2l11 (BCL2 like 11)
- Becn1 (beclin 1, autophagy related)
- Brca1 (breast cancer 1, early onset)
- Cav1 (caveolin 1, caveolae protein)
- Cebpb (CCAAT/enhancer binding protein beta)
- Ddr1 (discoidin domain receptor family, member 1)
- Erbb3 (erb-b2 receptor tyrosine kinase 3)
- Gpat4 (glycerol-3-phosphate acyltransferase 4)
- Lif (leukemia inhibitory factor)
- Mfge8 (milk fat globule EGF and factor V/VIII domain containing)
- Rln1 (relaxin 1)
- Robo1 (roundabout guidance receptor 1)
- Slc30a2 (solute carrier family 30 (zinc transporter), member 2)
- Slit2 (slit guidance ligand 2)
- Tgfb1i1 (transforming growth factor beta 1 induced transcript 1)
- THUMPD3-AS1
